Organism: Homo sapiens
Source: ChEA3 tissue library, colon
Content: genes co-expressed with the factor in samples of this tissue

Co-expressed genes (300):
ZNF71, IL2, OSTM1, SPART, IFFO1, FIGN, TM6SF1, SMIM17, CNRIP1, PHF11, GPX7, TMEM204, ZNF682, GIMAP1, FERMT3, SCML4, EVC, SDC2, TRAV16, RP11-170N16.2, GLIPR2, OR1X5P, GLYATL1P2, ZSCAN18, RECK,
OR7E111P, RNF175, SGCE, NRROS, TRAV29DV5, LILRP1, RP11-10F11.3, CNPY4, RP11-101E19.7, OR10V1, PRKCH, OR13C5, UBTFL8, MTND5P21, VN1R110P, RP11-61L23.2, FLI1, MTCYBP11, ARRDC5, RP5-837O21.2, OR4D7P, RP11-93H10.1, CTB-118P15.3, FTLP13, GMFG,
PML, MTCO1P19, PTCD2P2, RFC3P1, RP11-182E14.1, HMGB1P32, RP11-432L12.1, ZNF671, OR51F5P, OR7A3P, CNN2P9, RP11-162O12.1, AC098614.3, MS4A13, IRF5P1, RP11-191A15.2, JAZF1, ZNF863P, CMTM3, ZNF705CP, GPR149, RP11-244H18.4, SLC4A1APP2, AC007390.4, ZBTB4,
HCST, TCEAL3, OR4K13, UBE2V1P8, PABPC1P8, KRTAP13-6P, BX682235.1, PCNPP4, RP11-388E23.4, EXOC7P1, TSHZ3, RP11-331F4.1, ZNF134, STK33P1, AC017078.1, OR4K16P, RP11-815I22.1, PHB2P1, THUMPD1P1, LL0XNC01-220B11.1, RP13-278H16.2, RP11-636N17.1, SIRPD, HNRNPH3P1, RP11-266I3.8,
ARHGAP24, HNRNPMP2, CTC-339O9.2, RPS10P21, MTND1P29, MKNK2P1, RP11-128A6.3, CLEC2B, GS1-466O4.2, HERPUD2, GAPT, CIR1P3, MRPL50P4, SH2D3C, CRYGB, OR10D1P, SNX6P1, RP11-529J17.1, MORF4L1P6, RCBTB2, ECM1P2, ZNF646P1, CARD8, GIT2, RP11-320J16.1,
C4BPAP2, GMIP, NUTF2P8, OR6C66P, NMNAT1P2, RP11-686D22.3, RP3-358H7.1, NIPA2P4, SH2D1A, RP11-453O22.1, OR8J2, CNOT7P1, CTC-360J11.4, RP11-265D19.8, PSMD7P1, BCL9P1, RP11-55C6.1, RP1-137F1.3, BST1, RP11-180I4.1, SEPTIN7P5, RP11-226P1.1, CST8, RP11-129H15.1, DDX39AP1,
AP000244.11, RP11-81A1.8, LIN28AP2, GRAP2, CCND3P1, BLOC1S3, MSRA, UBASH3A, RP11-373N24.2, NAGK, OR52I1, GIMAP4, SERTAD4, AC016908.1, RNF146, CCDC92, TSEN15P1, LYL1, CD247, ANKRD34B, RP11-344L13.1, RP11-74D7.1, DUXB, CD5, RBM48P1,
OR5H6, IRF9, SETP11, FES, NACAP5, RPS7P2, ATP4B, MTND6P11, RP11-366M4.15, FABP3P2, EIF5P2, DUTP3, ATP10A, NMUR1, FLT3LG, MTCO1P6, RP11-548K12.12, SETP7, CTC-535M15.1, RP11-609L23.2, LIMD2, RP11-286H14.1, RP11-374I15.1, RP3-477M7.5, SLA2,
ARAP3, C16orf54, EEF1DP6, RP11-366M4.18, ZNF92P2, OR11G2, UNGP3, MTND6P25, SLITRK4, PRAMEF33, ART2P, RP11-593P24.4, SELPLG, OR6W1P, RP11-21G20.4, TPST2, RP11-489M13.1, RP11-753E22.3, N4BP2L1, RP11-114G11.3, MRPS18CP4, EMC3, MTND4LP10, RP3-393B19.1, RP3-422G23.3,
SUMO2P13, GJD2, OR8I2, SMAP2, PRR16, GIMAP5, OR10J8P, RP11-252O18.2, MAGEH1, CSF1, NCR1, RIMKLB, IGHVII-44-2, EMP3, RP11-227H15.7, MTND2P4, CEACAM3, ARMCX1, AC064853.3, OR5P4P, CYCSP44, TIPE2, NPL, CLDN25, AC090955.5,
PRAMEF20, RP11-348M3.6, CAPZB, MARK2P12, RP1-177A13.1, TMIGD2, RPS17P11, AC108032.1, OR1AA1P, RP11-9L18.2, GXYLT1P5, VN1R12P, NIPA2P2, WIPF1, ZNF101P1, WI2-2221J1.1, RP11-568J23.7, IGHVIII-82, RP11-327P2.7, MTCO3P15, RP5-945F2.1, EXOSC3P2, ALOX5AP, RBM22P6, RP11-507K13.6,
CEACAM21, OR11J5P, CTD-2054H24.1, PAICSP2, CD7, MFNG, SNX20, RENBP, MTND1P4, RP11-316E14.2, FAM50B, S1PR1, AC109815.2, SLC43A2, OLFML3, B3GNTL1P2, NR3C1, RUNX1T1, RP11-45J1.1, AL031601.5, TICAM2, CMB9-14B22.1, TPP1, IL12RB1, H3P41

Transcription factor: ZNF582 (zinc finger protein 582)
